ubiquitin mediated proteolysis
Homo sapiens, Harmonizome dataset KEGG Pathways

Link: http://www.genome.jp/kegg/pathway/hsa/hsa04120.html
Set type: pathway
Association: protein-pathway associations from curated pathways
Measurement: association by literature curation

Genes (39):
SMURF2, UBE2E1, ANAPC11, CDC23, CUL1, CDC16, VHL, CUL3, BTRC, WWP2, UBE2E2, FZR1, ITCH, SKP2, UBE2D3, FBXW7, UBE2D2, ANAPC4, CDC20, ELOB, FBXW11, RBX1, ANAPC10, UBE2C, SMURF1,
ANAPC7, CUL2, ANAPC2, ELOC, ANAPC5, WWP1, UBE2E3, UBA1, CDC26, UBE2D1, CDC27, ANAPC1, UBE2D4, SKP1
